# Hypocalciuria

Organism: Homo sapiens
Source: DisGeNET, all sources
Class: Disease or Syndrome

Score 0.1 to 0.3 (9):
SLC12A3, CASR, FXYD2, AP2S1, GNA11, KCNJ10, PTH, CLDN10, FAM20A

Score below 0.1, mostly text-mined (7):
- CLCNKB (chloride voltage-gated channel Kb)
- TRPV5 (transient receptor potential cation channel subfamily V member 5)
- KCNJ1 (potassium inwardly rectifying channel subfamily J member 1)
- HNF1A (HNF1 homeobox A)
- HNF1B (HNF1 homeobox B)
- WNK4 (WNK lysine deficient protein kinase 4)
- PTRH1 (peptidyl-tRNA hydrolase 1 homolog)

UMLS: C0020599
